Organism: Homo sapiens
Source: Enrichr library DisGeNET
Set type: genes associated with a disease
Resource: https://www.disgenet.org

Genes (21):
TSLP, USP8, HLA-DQA1, CASP1, KLK5, TRPV4, TLR2, BTNL2, ADGRE2, CD163, IL1B, HLA-DRA, MBTPS2, HLA-DRB1, AIP, CAMP, KCNQ2, TNF, SAT1, NLRP3, HLA-DQB1

Gene set: Rosacea
